phosphatidylinositol-4,5-bisphosphate binding (GO:0005546)
Danio rerio, FishEnrichr library GO Molecular Function 2018

Set type: genes annotated to a Gene Ontology molecular function

Genes (12):
mapkap1, exoc1, sdc4, si:dkey-245p14, si:ch211-244c8, amer1, stxbp6l, fcho2, si:dkey-231j24, rag2, amer2, phlda3
